Highly expressed in H9 differentiated
Rattus norvegicus, miEAA, Cellular miRNAome Highly expressed mature

microRNAs (3):
rno-miR-92a-3p, rno-miR-92b-3p, rno-miR-191a-5p
